PMC2912833__F4
Homo sapiens, Harmonizome dataset PFOCR Pathway Figure Associations 2023

Generation of a biological network of genes of the most significant Canonical Pathways for the Il10-/- (EF·CIF vs (Pathway Figure Optical Character Recognition, )

Study: PMC2912833
Link: https://pfocr.wikipathways.org/figures/PMC2912833__F4.html
Set type: pathway

Genes (16):
IL18 TNF HLA-G SLC27A1 SOCS3 B2M TAP2 IFNAR2 HLA-DRB1 NFKBIE CD14 HLA-DMB STAT1 FCGR2A NR5A2 ATF4
